Phenotype: Absent glenoid fossa
Species: Homo sapiens
Database: Human Phenotype Ontology gene annotations
Description: Lack of development of the glenoid fossa, also known as the glenoid cavity, which is the articular surface of the scapula that articulates with the head of the humerus.
Identifier: HP:0006591
Synonyms: Aplasia of the glenoid fossa
Parent terms: is a Abnormality of the glenoid fossa

Genes with this phenotype in their diseases (4):
- DLK1 (delta like non-canonical Notch ligand 1): Kagami-Ogata syndrome due to paternal uniparental disomy of chromosome 14 (ORPHA:96334, occasional)
- ORC1 (origin recognition complex subunit 1): Meier-Gorlin syndrome 1 (OMIM:224690)
- MEG3 (maternally expressed 3): Kagami-Ogata syndrome due to paternal uniparental disomy of chromosome 14 (ORPHA:96334, occasional)
- RTL1 (retrotransposon Gag like 1): Kagami-Ogata syndrome due to paternal uniparental disomy of chromosome 14 (ORPHA:96334, occasional)
